Organism: Homo sapiens
Source: Harmonizome dataset DISEASES Text-mining Gene-Disease Association Evidence Scores 2025
Set type: disease
Association: gene-disease associations from automated text-mining of biomedical literature
Measurement: association by text-mining

Genes (185):
TNFSF11, BGLAP, PTH, SOST, TNFRSF11B, RUNX2, ACP5, SP7, CTSK, DKK1, BMP2, LRP5, NFATC1, CTNNB1, HSD11B2, IGF1, SPP1, ESR1, HSD11B1, FDPS, WNT10B, NR3C1, COL1A1, IL6, PTHLH,
TNF, PTH1R, AKT1, IBSP, COL1A2, GSK3B, PIK3CG, ALPL, PIK3CB, PIK3CD, IL1B, FGF23, PPARG, PIK3CA, WNT3A, WNT16, FOS, SFRP1, LRP6, TGFB1, MTOR, CSF1, MMP13, CYP27A1, TRAF6,
DMP1, ATP4A, ATP12A, IL1A, TSC22D3, TNFRSF11A, EMCN, PLEKHO1, IL17A, GAPDH, ALPG, DCSTAMP, POMC, CASP3, ALPI, CYP19A1, INS, SIRT1, WNT1, GPX4, LEP, MMP9, SPARC, TRPV6, ACTB,
ALB, ALPP, ZNF225, IL11, GGPS1, HMOX1, FOXO1, DKK4, CCK, ITGA10, JUN, AXIN1, CALCR, DKK2, DLX5, BMP7, PHEX, BECN1, S100G, IFNG, PTGS2, BCL2, WNT7B, HIF1A, KL,
CASR, FBXO9, FGF2, CRP, OGN, GDF2, WIF1, FOXO3, NOG, WNT5B, NFKB1, MEPE, THY1, HDAC4, PXDNL, GC, PXDN, IL10, KREMEN1, WNT5A, MAPK3, SOX9, BMP4, XYLT2, ZNF234,
CYP27B1, OSCAR, ATF4, REN, MSTN, CRH, BAX, CXCL12, FGF18, ADIPOQ, ESR2, PIK3C3, ATG5, ACE, FGF17, TP53, ADAMTS5, OCSTAMP, IL2, IL4, CAB39, FST, CCND1, COL2A1, FRZB,
FGF7, FBXO32, PTPRC, SRC, FGF4, FGF5, CD34, MMP3, FGF3, SMAD5, FGF22, FGF16, FGF6, UBXN11, ITGB1, FGF20, INSR, CXCL8, FGF10, OSTN, NOL9, FGF9, GPX5, FGF8, PIEZO1,
PLXNB2, DUSP1, PECAM1, NR3C2, ENG, GPX6, GPX8, CSF1R, GPX7, GPX3

Gene list: glucocorticoid-induced osteoporosis
